Organism: Homo sapiens
Source: Harmonizome dataset DISEASES Text-mining Gene-Disease Association Evidence Scores
Set type: disease
Association: gene-disease associations from automated text-mining of biomedical literature
Measurement: association by text-mining

Genes (14):
ZFTA, MRTFB, FUS, DDIT3, B3GAT1, CD68, MEN1, KRT7, MDM2, CDK4, ENO2, HBA1, PCNA, HBA2

Set: chondroid lipoma
A lipoma that is a deep-seated, firm, yellow tumors that characteristically occur on the legs of women. (Human Disease Ontology, DOID_10208)
